Organism: Homo sapiens
Source: Enrichr library Virus-Host PPI P-HIPSTer 2020
Set type: human proteins that interact, or are predicted to interact, with a virus or viral protein
Resource: http://phipster.org/

Genes (10):
- CDK2 (cyclin dependent kinase 2)
- GRB2 (growth factor receptor bound protein 2)
- GSK3B (glycogen synthase kinase 3 beta)
- SFN (stratifin)
- YWHAB (tyrosine 3-monooxygenase/tryptophan 5-monooxygenase activation protein beta)
- YWHAE (tyrosine 3-monooxygenase/tryptophan 5-monooxygenase activation protein epsilon)
- YWHAG (tyrosine 3-monooxygenase/tryptophan 5-monooxygenase activation protein gamma)
- YWHAH (tyrosine 3-monooxygenase/tryptophan 5-monooxygenase activation protein eta)
- YWHAQ (tyrosine 3-monooxygenase/tryptophan 5-monooxygenase activation protein theta)
- YWHAZ (tyrosine 3-monooxygenase/tryptophan 5-monooxygenase activation protein zeta)

Set: Human alphaherpesvirus 2 deoxyribonuclease (gene: UL12)
